Organism: Rattus norvegicus
Source: miEAA, KEGG mature

microRNAs (3):
rno-miR-145-5p rno-miR-34a-5p rno-miR-1-3p

microRNA set: Peroxisome
